Gene list: PMC9538974-JCB 202111137 TableS3.xlsx-AD16 EX527 Down Genes GO BP-Unnamed 71
Species: Homo sapiens
Database: Enrichr library Rummagene signatures
Study: PMC9538974
Set type: gene sets mined from supplementary tables of open-access papers
Resource: https://rummagene.com/

Labelled down (16):
- TRABD2B (TraB domain containing 2B)
- EFNA1 (ephrin A1)
- PAWR (pro-apoptotic WT1 regulator)
- FST (follistatin)
- NFKBIA (NFKB inhibitor alpha)
- SNAI1 (snail family transcriptional repressor 1)
- NPY2R (neuropeptide Y receptor Y2)
- SERPINF1 (serpin family F member 1)
- JAGN1 (jagunal vesicle mediated transporter 1)
- ETFA (electron transfer flavoprotein subunit alpha)
- CTHRC1 (collagen triple helix repeat containing 1)
- SOCS3 (suppressor of cytokine signaling 3)
- BBS4 (Bardet-Biedl syndrome 4)
- PLAU (plasminogen activator, urokinase)
- PSMB10 (proteasome 20S subunit beta 10)
- CRISPLD2 (cysteine rich secretory protein LCCL domain containing 2)
